GO term: cytoplasm
Species: Candida parapsilosis CDC317
Database: Gene Ontology annotations
Description: The contents of a cell excluding the plasma membrane and nucleus, but including other subcellular structures.
Identifier: GO:0005737
Parent terms: is a cellular anatomical structure; part of intracellular anatomical structure
Child terms with annotated genes: protein phosphatase type 1 complex (2); phagophore assembly site (3); mitochondrion (83); vacuole (38); endoplasmic reticulum (50); Golgi apparatus (29); cytosol (26); eukaryotic translation initiation factor 3 complex (7); cytoplasmic microtubule (3); cell cortex (77); alpha,alpha-trehalose-phosphate synthase complex (UDP-forming) (2); membrane coat (18); cytoplasmic vesicle (19); cytoplasmic ribonucleoprotein granule (3); microbody (10); tricarboxylic acid cycle heteromeric enzyme complex (3); perinuclear region of cytoplasm (10); signal recognition particle (5); cytosolic translation preinitiation complex (7); cytoplasmic region (45); Atg1/ULK1 kinase complex (1)
Aspect: cellular component
Further genes annotated only to more specific terms: 304
Evidence codes: IDA direct assay; IEA electronic annotation

Genes annotated directly (2):
- HDX1: located in, IDA PMID:27707801
- FPH1: located in, IDA PMID:27707801

Genes annotated directly: located in, IEA (130):
- ACF2 (Acf2p)
- ACO2 (aconitate hydratase)
- ACS2 (acetate--CoA ligase)
- AMO1 (Amo1p)
- APG7 (Apg7p)
- APN1 (DNA-(apurinic or apyrimidinic site) lyase)
- APT1 (adenine phosphoribosyltransferase)
- ARC40 (Arc40p)
- ARG5,6 (bifunctional acetylglutamate kinase/N-acetyl-gamma-glutamyl-phosphate reductase)
- ARO1 (Aro1p)
- ASC1 (40S ribosomal protein RACK1)
- AUT7 (ubiquitin-like protein)
- BCK1 (mitogen-activated protein kinase kinase kinase)
- BNI1 (formin)
- BRN1 (condensin subunit)
- CAS4 (Cas4p)
- CAS5 (Cas5p)
- CDC37 (Cdc37p)
- CDC48 (AAA family ATPase)
- CHK1 (Chk1p)
- CHO1 (CDP-diacylglycerol-serine O-phosphatidyltransferase)
- CMP1 (calcineurin catalytic subunit A)
- CNB1 (calcineurin regulatory subunit B)
- CPAR2_100170 (DNA primase subunit)
- CPAR2_100590 (methylthioribulose 1-phosphate dehydratase)
- CPAR2_101000 (uncharacterized protein)
- CPAR2_101280 (uncharacterized protein)
- CPAR2_102500 (D-aminoacyl-tRNA deacylase)
- CPAR2_105560 (uncharacterized protein)
- CPAR2_106190 (uncharacterized protein)
- CPAR2_106770 (transcription elongation factor DST1)
- CPAR2_106790 (uncharacterized protein)
- CPAR2_107040 (proteasome regulatory particle lid subunit)
- CPAR2_107220 (aspartate--tRNA ligase)
- CPAR2_107960 (amino acid transporter)
- CPAR2_108820 (uncharacterized protein)
- CPAR2_109290 (arginine--tRNA ligase)
- CPAR2_202960 (uncharacterized protein)
- CPAR2_207220 (kynureninase)
- CPAR2_207450 (uncharacterized protein)
- CPAR2_211820 (uncharacterized protein)
- CPAR2_300400 (5'-(N(7)-methyl 5'-triphosphoguanosine)-(mRNA) diphosphatase)
- CPAR2_300710 (uncharacterized protein)
- CPAR2_302890 (uncharacterized protein)
- CPAR2_400420 (uncharacterized protein)
- CPAR2_400520 (F-actin-capping protein subunit beta)
- CPAR2_400560 (uncharacterized protein)
- CPAR2_403050 (ubiquitin-like protein)
- CPAR2_404320 (casein kinase)
- CPAR2_404610 (uracil-DNA glycosylase)
- CPAR2_406410 (deoxyhypusine monooxygenase)
- CPAR2_502150 (uncharacterized protein)
- CPAR2_600190 (dipeptidyl-peptidase III)
- CPAR2_700170 (proteasome regulatory particle lid subunit)
- CPAR2_700290 (uncharacterized protein)
- CPAR2_700300 (uncharacterized protein)
- CPAR2_700340 (17-beta-hydroxysteroid dehydrogenase-like protein)
- CPAR2_703820 (proline--tRNA ligase)
- CPAR2_800270 (uncharacterized protein)
- CPAR2_801160 (uncharacterized protein)
- CPAR2_802990 (uncharacterized protein)
- CPAR2_803080 (uncharacterized protein)
- CPAR2_803510 (inorganic diphosphatase)
- CPAR2_806430 (uncharacterized protein)
- CPAR2_807090 (phosphopantothenate--cysteine ligase)
- CYR1 (adenylate cyclase)
- DBF2 (serine/threonine-protein kinase)
- DDC1 (Ddc1p)
- DNM1 (dynamin-related GTPase)
- DOA1 (Doa1p)
- DRE2 (electron carrier)
- ERG12 (mevalonate kinase)
- FRS1 (phenylalanine--tRNA ligase subunit beta)
- FRS2 (phenylalanine--tRNA ligase subunit alpha)
- GLN4 (glutamine--tRNA ligase)
- GRX3 (monothiol glutaredoxin)
- GTT13 (Gtt13p)
- HET1 (Het1p)
- HIS1 (ATP phosphoribosyltransferase)
- HOF1 (formin-binding protein)
- HOS2 (histone deacetylase)
- HST6 (ATP-binding cassette alpha-factor transporter)
- IPP1 (inorganic diphosphatase)
- IQG1 (Iqg1p)
- KIN3 (serine/threonine protein kinase)
- KIS2 (Kis2p)
- KOG1 (ubiquitin-binding TORC1 subunit)
- MKC1 (mitogen-activated serine/threonine-protein kinase)
- MLC1 (Mlc1p)
- MSF1 (phenylalanine--tRNA ligase)
- MSK1 (lysine--tRNA ligase)
- MST1 (threonine--tRNA ligase)
- MYO1 (myosin 1)
- NAM7 (ATP-dependent RNA helicase)
- NTC1
- PFK1 (6-phosphofructokinase subunit alpha)
- PFK2 (6-phosphofructokinase subunit beta)
- PPH21 (phosphoprotein phosphatase 2A catalytic subunit)
- PRE6 (proteasome core particle subunit alpha 4)
- PRO1 (glutamate 5-kinase)
- PRT1 (translation initiation factor eIF3 subunit b)
- PTP2 (tyrosine protein phosphatase)
- RAS1 (Ras family GTPase)
- RCY1 (Rcy1p)
- RDI1 (Rdi1p)
- RNA1 (GTPase-activating protein)
- RVS161 (amphiphysin-like protein)
- RVS162 (Rvs162p)
- RVS167 (amphiphysin)
- SDS22 (type 1 protein phosphatase-activating protein)
- SEC10 (exocyst subunit)
- SEC13 (GTPase-activating protein)
- SEC26 (coatomer subunit beta)
- SMC2 (condensin subunit)
- SMC4 (condensin subunit)
- SOG2 (Sog2p)
- SSK2 (mitogen-activated protein kinase kinase kinase)
- SSO2 (syntaxin)
- SST2 (GTPase-activating protein)
- TAL1 (sedoheptulose-7-phosphate:D-glyceraldehyde-3-phosphate transaldolase)
- TIF34 (translation initiation factor eIF3 subunit i)
- TOR1 (phosphatidylinositol kinase-related protein kinase)
- TPK2 (cAMP-dependent protein kinase catalytic subunit)
- TRR1 (thioredoxin-disulfide reductase)
- TRX1 (thioredoxin)
- TUB4 (gamma-tubulin)
- VPS16 (tethering complex subunit)
- YCG1 (condensin subunit)
- YCS4 (condensin subunit)
- YPT31 (Rab family GTPase)
